autosomal recessive chronic granulomatous disease 2
Mus musculus, Alliance of Genome Resources disease annotations

A chronic granulomatous disease characterized by autosomal recessive inheritance that has material basis in mutation in the NCF2 gene on chromosome 1q25.

Identifier: DOID:0070191
Synonyms: autosomal recessive CGD, cytochrome B-positive, type II; autosomal recessive chronic granulomatous disease, cytochrome B-positive, type 2; autosomal recessive chronic granulomatous disease cytochrome b-positive type II; CDG2; CGD2; chronic granulomatous disease due to deficiency of NCF-2
Parent terms: is a autosomal recessive disease; is a chronic granulomatous disease
Evidence codes: IEA electronic annotation

Associated genes (1):
- Ncf2 (neutrophil cytosolic factor 2): implicated via orthology, IEA based on NCF2 (Hsa)
